Set: BCLAF1 (part 2 of 4)
Species: Homo sapiens
Database: Harmonizome dataset ENCODE Transcription Factor Targets
Description: BCL2-associated transcription factor 1. This gene encodes a transcriptional repressor that interacts with several members of the BCL2 family of proteins. Overexpression of this protein induces apoptosis, which can be suppressed by co-expression of BCL2 proteins. The protein localizes to dot-like structures throughout the nucleus, and redistributes to a zone near the nuclear envelope in cells undergoing apoptosis. Multiple transcript variants encoding different isoforms have been found for this gene. [provided by RefSeq, Jul 2008] (NCBI Entrez Gene Database, 9774)
Link: http://www.ncbi.nlm.nih.gov/gene/9774
Set type: transcription factor
Association: target gene-transcription factor associations by binding of transcription factor near transcription start site of gene
Measurement: transcription factor DNA-binding by ChIP-seq

Genes, continued:
ETV3, ETV4, ETV5, ETV6, EVC, EVI2A, EVL, EWSR1, EXD1, EXD2, EXD3, EXO1, EXO5, EXOC1, EXOC2, EXOC3, EXOC3-AS1, EXOC3L1, EXOC5, EXOC7, EXOC8, EXOG, EXOSC1, EXOSC2, EXOSC3,
EXOSC4, EXOSC6, EXOSC7, EXOSC8, EXOSC9, EXPH5, EXT1, EXTL2, EYA3, EZH1, EZH2, EZR, F11R, F2RL3, FAABTP, FAAH2, FAAP100, FABP5, FABP5P3, FABP9, FADD, FADS1, FADS2, FAF1, FAHD1,
FAIM, FAM110A, FAM111A, FAM111B, FAM114A2, FAM117B, FAM120A, FAM120B, FAM131A, FAM133B, FAM135A, FAM138E, FAM13B, FAM149B1, FAM151B, FAM161B, FAM162A, FAM167A, FAM167B, FAM168A, FAM168B, FAM171A2, FAM174A, FAM174B, FAM174C,
FAM177A1, FAM184A, FAM193B, FAM199X, FAM216A, FAM217B, FAM218A, FAM219B, FAM220A, FAM221A, FAM222A, FAM227B, FAM229B, FAM234A, FAM241A, FAM24A, FAM24B, FAM24B-CUZD1, FAM3C, FAM43A, FAM47E, FAM50B, FAM53B, FAM53C, FAM76B,
FAM78A, FAM89B, FAM8A1, FAM91A1, FAN1, FANCA, FANCC, FANCD2, FANCF, FANCG, FANCL, FANCM, FARS2, FARSA, FARSB, FAS, FAS-AS1, FASN, FASTK, FASTKD1, FASTKD3, FASTKD4, FASTKD5, FAU, FBF1,
FBH1, FBL, FBN1, FBXL12, FBXL13, FBXL14, FBXL15, FBXL17, FBXL18, FBXL19, FBXL19-AS1, FBXL3, FBXL5, FBXL6, FBXL8, FBXL9P, FBXO10, FBXO11, FBXO15, FBXO21, FBXO22, FBXO24, FBXO28, FBXO30, FBXO31,
FBXO33, FBXO34, FBXO36, FBXO38, FBXO4, FBXO42, FBXO43, FBXO45, FBXO46, FBXO48, FBXO5, FBXO6, FBXO7, FBXO8, FBXO9, FBXW11, FBXW2, FBXW4, FBXW5, FBXW7, FBXW8, FBXW9, FCAMR, FCER2, FCF1,
FCGR2A, FCHSD2, FCMR, FCRL4, FCRL5, FCRLA, FDFT1, FDPS, FDX1, FDX2, FDXACB1, FDXR, FEM1A, FEM1B, FEM1C, FEN1, FER, FERMT3, FES, FFAR1, FFAR2, FGD2, FGD6, FGF14-IT1, FGF18,
FGF2, FGF7, FGF8, FGF9, FGFBP3, FGFR1, FGFR1OP2, FGGY, FGR, FH, FHIP1A, FHIP2A, FHIP2B, FHIT, FHOD1, FIBP, FICD, FIG4, FIGNL1, FILIP1, FIP1L1, FIRRM, FIS1, FITM2, FIZ1,
FKBP10, FKBP11, FKBP14, FKBP15, FKBP1A, FKBP1A-SDCBP2, FKBP2, FKBP3, FKBP4, FKBP5, FKBP7, FKBP8, FKBPL, FKRP, FKSG29, FKTN, FLAD1, FLI1, FLII, FLJ13224, FLJ21408, FLJ42351, FLNB, FLOT2, FLT3LG,
FLVCR1, FLVCR1-DT, FLYWCH1, FLYWCH2, FMC1, FMNL1, FMNL3, FNBP1, FNBP4, FNDC3A, FNDC3B, FNDC8, FNIP1, FNTA, FNTB, FOS, FOSB, FOSL1, FOXA3, FOXD2, FOXJ2, FOXJ3, FOXK1, FOXK2, FOXM1,
FOXN2, FOXN3, FOXO1, FOXO3, FOXP4, FOXRED1, FOXRED2, FPGS, FPGT, FPGT-TNNI3K, FRA10AC1, FRAS1, FRAT2, FRG1, FRMD6-AS1, FRMD8, FRRS1, FRS2, FRS3, FRY, FRYL, FSAF1, FSCN1, FSD1L, FSD2,
FSIP1, FTH1, FTL, FTO, FTSJ1, FTSJ3, FUBP1, FUBP3, FUCA1, FUCA2, FUNDC2, FUOM, FUS, FUT2BP, FUT4, FUT8, FUZ, FXN, FXR1, FXYD3, FXYD5, FYCO1, FYN, FYRD1, FYTTD1,
FZD1, FZD3, FZD7, FZR1, G2E3, G3BP1, G3BP2, G6PC3, GAA, GAB1, GAB2, GABARAP, GABARAPL1, GABARAPL2, GABPA, GABPB1, GABPB1-IT1, GABPB2, GAD1, GADD45A, GADD45B, GADD45G, GADD45GIP1, GALC, GALE,
GALK2, GALM, GALNT10, GALNT3, GALNT4, GALNT5, GALNT7, GAN, GANAB, GANC, GAPDH, GAPVD1, GAR1, GARIN5A, GARRE1, GARS1, GART, GAS1, GAS5, GATAD1, GATAD2B, GATB, GATC, GATD1, GATD3,
GATM, GBA1, GBA1LP, GBA2, GBE1, GBF1, GBP4, GBP6, GCA, GCC1, GCC2, GCDH, GCFC2, GCH1, GCHFR, GCLC, GCLM, GCN1, GCNT1, GCSAM, GDAP1, GDAP2, GDE1, GDF11, GDF15,
GDF9, GDI2, GDPD1, GDPD5, GDPGP1, GEM, GEMIN2, GEMIN4, GEMIN5, GEMIN6, GEMIN7, GEMIN8, GEMIN8P4, GEN1, GET4, GFER, GFI1, GFI1B, GFM1, GFM2, GFOD1, GFPT1, GFUS, GGA1, GGA2,
GGA3, GGACT, GGCT, GGCX, GGH, GGNBP2, GGPS1, GGT7, GH1, GHDC, GHRL, GID4, GID8, GIGYF2, GIMAP2, GIMAP6, GIMAP8, GIN1, GINM1, GINS1, GINS3, GINS4, GIPR, GIT2, GJD3,
GK, GK5, GLA, GLB1, GLB1L, GLCCI1, GLDC, GLE1, GLG1, GLI1, GLI4, GLIPR1, GLIPR1L1, GLIPR1L2, GLIS2, GLMN, GLO1, GLOD4, GLRX, GLRX2, GLRX3, GLRX5, GLS, GLT8D1, GLTP,
GLTPD2, GLUD1, GLUL, GLYCTK, GLYR1, GM2A, GMCL1, GMDS, GMEB1, GMEB2, GMFB, GMFG, GMIP, GMNN, GMPPB, GMPR2, GMPS, GNA13, GNAI2, GNAI3, GNAL, GNB1, GNB1L, GNB2, GNB4,
GNG2, GNG3, GNG5, GNGT2, GNL2, GNL3, GNL3L, GNPAT, GNPDA2, GNPNAT1, GNPTAB, GNPTG, GNRHR2, GOLGA1, GOLGA2, GOLGA3, GOLGA4, GOLGA5, GOLGA7, GOLGA8A, GOLGA8B, GOLGB1, GOLIM4, GOLM2, GOLPH3,
GOLT1B, GON7, GOPC, GORAB, GORASP1, GORASP2, GOSR1, GOSR2, GOT1, GOT2, GP1BB, GPAA1, GPALPP1, GPAM, GPAT4, GPATCH1, GPATCH2L, GPATCH3, GPATCH4, GPATCH8, GPBP1, GPBP1L1, GPCPD1, GPD1L, GPD2,
GPER1, GPHN, GPHRB, GPKOW, GPN1, GPN2, GPN3, GPR108, GPR132, GPR15, GPR150, GPR155, GPR15LG, GPR160, GPR18, GPR180, GPR183, GPR19, GPR55, GPR65, GPR84, GPR88, GPS2, GPT2, GPX1,
GPX4, GRAMD1C, GRAMD2A, GRAP2, GRB2, GRHPR, GRINA, GRK2, GRK4, GRK5, GRK6, GRN, GRPEL1, GRPEL2, GRSF1, GRWD1, GSAP, GSDMD, GSDME, GSE1, GSK3A, GSK3B, GSPT1, GSPT2, GSR,
GSS, GSTA4, GSTCD, GSTK1, GSTM1, GSTO2, GSTP1, GSTZ1, GTF2A1, GTF2A2, GTF2B, GTF2E1, GTF2E2, GTF2F1, GTF2H1, GTF2H2C, GTF2H2C_2, GTF2H3, GTF2H5, GTF2I, GTF3A, GTF3C2, GTF3C3, GTF3C4, GTF3C5,
GTF3C6, GTPBP10, GTPBP2, GTPBP3, GTPBP4, GTPBP8, GTSE1, GTSE1-DT, GTSF1, GUCD1, GUF1, GUK1, GUSB, GUSBP1, GUSBP11, GUSBP2, GUSBP4, GUSBP5, GXYLT1, GYG1, GYPC, GYS1, H1-10, H1-10-AS1, H1-2,
H1-3, H1-4, H1-5, H2AC1, H2AC11, H2AC12, H2AC13, H2AC14, H2AC15, H2AC16, H2AC17, H2AC18, H2AC19, H2AC20, H2AC21, H2AC25, H2AC4, H2AC6, H2AC7, H2AC8, H2AJ, H2AX, H2AZ1, H2AZ2, H2BC1,
H2BC10, H2BC11, H2BC12, H2BC13, H2BC14, H2BC15, H2BC17, H2BC18, H2BC20P, H2BC21, H2BC26, H2BC3, H2BC4, H2BC5, H2BC7, H2BC8, H2BC9, H3-3A, H3-3B, H3C1, H3C10, H3C11, H3C12, H3C13, H3C2,
H3C3, H3C4, H3C6, H3C7, H3C8, H3P6, H4C1, H4C11, H4C12, H4C13, H4C16, H4C2, H4C3, H4C4, H4C5, H4C6, H4C8, H4C9, H6PD, HACD2, HACD3, HACD4, HACE1, HACL1, HACL2,
HADH, HADHA, HADHB, HAGH, HAGHL, HAMP, HAPSTR1, HARBI1, HARS1, HARS2, HASPIN, HAT1, HAUS2, HAUS3, HAUS4, HAUS5, HAUS6, HAUS8, HAVCR2, HAX1, HBBP1, HBP1, HBQ1, HBS1L, HCFC1,
HCFC1R1, HCFC2, HCG11, HCG18, HCG25, HCK, HCLS1, HCRT, HCST, HDAC1, HDAC10, HDAC2, HDAC3, HDAC5, HDAC6, HDAC7, HDAC8, HDDC2, HDDC3, HDGF, HDHD2, HDHD3, HDHD5-AS1, HDIP1, HDLBP,
HEATR1, HEATR3, HEATR5A, HEBP2, HECA, HECTD1, HECTD2, HECTD3, HECTD4, HECW2, HEG1, HELB, HELLS, HELQ, HEMK1, HENMT1, HEPH, HERC1, HERC4, HERC5, HERC6, HERPUD1, HERPUD2, HES1, HES3,
HES4, HES7, HEXA, HEXA-AS1, HEXB, HEXD, HEXIM1, HEXIM2, HEY1, HEY2, HGS, HGSNAT, HHAT, HIBADH, HIBCH, HIC1, HIF1A, HIF1AN, HIGD2A, HIGD2B, HIKESHI, HILPDA, HINT1, HINT3, HIP1,
HIPK1, HIPK2, HIPK3, HIRA, HIRIP3, HIVEP1, HIVEP2, HLA-DPB2, HLA-DQA1, HLA-DRB5, HLA-E, HLA-H, HLCS, HLTF, HMBOX1, HMBS, HMG20A, HMGA1, HMGB1, HMGB2, HMGCL, HMGCR, HMGCS1, HMGN1, HMGN2,
HMGN3, HMGN4, HMGXB3, HMGXB4, HMMR, HMOX1, HMOX2, HMSD, HMX3, HNF1B, HNRNPA0, HNRNPA1, HNRNPA1L2, HNRNPA1P10, HNRNPA2B1, HNRNPA3, HNRNPAB, HNRNPC, HNRNPD, HNRNPDL, HNRNPF, HNRNPH1, HNRNPH2, HNRNPH3, HNRNPK,
HNRNPL, HNRNPLL, HNRNPM, HNRNPR, HNRNPU, HNRNPUL1, HNRNPUL2, HNRNPUL2-BSCL2, HOMER1, HOMEZ, HOOK2, HOOK3, HOXB4, HOXB5, HOXC4, HOXC5, HOXC6, HP1BP3, HPD, HPDL, HPF1, HPS1, HPS3, HPS4, HPS5,
HPS6, HPSE2, HRAS, HRK, HROB, HS1BP3, HS2ST1, HS3ST3B1, HSBP1, HSBP1L1, HSCB, HSD11B1L, HSD17B11, HSD17B14, HSD3B7, HSD52, HSDL2, HSF1, HSF2BP, HSF5, HSH2D, HSP90AB1, HSP90B1, HSPA13, HSPA2,
HSPA4, HSPA4L, HSPA5, HSPA6, HSPA8, HSPA9, HSPB1, HSPBAP1, HSPBP1, HSPD1, HSPE1, HSPE1-MOB4, HSPH1, HTATSF1, HTR1A, HTR5A, HTRA2, HTT, HTT-AS, HUS1, HVCN1, HYAL3, HYCC1, HYCC2, HYOU1,
HYPK, IAH1, IARS1, IARS2, IBA57, IBTK, ICA1L, ICAM1, ICAM2, ICAM3, ICAM4, ICE1, ICE2, ICOSLG, ID1, ID2, ID3, IDE, IDH1, IDH2, IDH3A, IDH3B, IDI1, IDI2-AS1, IDNK,
IDUA, IER2, IER3, IER3IP1, IER5, IFFO1, IFI16, IFI27L1, IFI30, IFI44, IFI44L, IFIH1, IFIT1, IFIT3, IFIT5, IFITM1, IFITM2, IFNAR1, IFNAR2, IFNGR1, IFNGR2, IFRD2, IFT122, IFT140, IFT20,
IFT22, IFT25, IFT38, IFT46, IFT52, IFT56, IFT70A, IFT70B, IFT74, IFT80, IFT81, IFTAP, IGF1, IGF1R, IGF2BP1, IGF2BP3, IGFBP4, IGFLR1, IGHMBP2, IK, IKBIP, IKBKB, IKBKE, IKZF1, IKZF2,
IKZF3, IKZF5, IL10RA, IL10RB, IL11RA, IL12A, IL12RB1, IL15, IL15RA, IL17D, IL17RA, IL18RAP, IL21R, IL22RA2, IL23R, IL27, IL27RA, IL2RB, IL2RG, IL36B, IL4, IL40, IL4I1, IL4R, IL6,
IL6R, IL6ST, IL7, ILF2, ILF3, ILK, ILKAP, ILRUN, IMMP1L, IMMP2L, IMMT, IMP3, IMP4, IMPA1, IMPDH2, INAFM1, INCENP, ING1, ING2, ING3, ING4, ING5, INIP, INKA1, INKA2,
INO80, INO80B, INO80B-WBP1, INO80C, INO80D, INO80E, INPP1, INPP4A, INPP5A, INPP5B, INPP5D, INPP5E, INPP5F, INPP5K, INPPL1, INSIG1, INSIG2, INSM2, INSR, INTS1, INTS10, INTS12, INTS13, INTS14, INTS15,
INTS2, INTS3, INTS4, INTS5, INTS6, INTS6L, INTS7, INTS8, INTS9, INVS, IPCEF1, IPMK, IPO11, IPO13, IPO4, IPO7, IPO8, IPO9, IPPK, IQCB1, IQCC, IQCE, IQCH, IQGAP2, IQSEC1,
IRAG1-AS1, IRAG2, IRAK1BP1, IRAK3, IRAK4, IREB2, IRF1, IRF2, IRF2BP1, IRF2BP2, IRF2BPL, IRF4, IRF5, IRF7, IRF8, IRF9, IRGM, IRGQ, ISCA1, ISCU, ISG15, ISG20, ISG20L2, ISLR2, ISM1,
ISOC1, ISOC2, IST1, ISX, ISY1, ISY1-RAB43, ITCH, ITFG1, ITFG2, ITGA4, ITGAL, ITGAV, ITGAX, ITGB1, ITGB1BP1, ITGB1BP2, ITGB2, ITGB3, ITGB3BP, ITGB7, ITGB8, ITM2C, ITPK1, ITPK1-AS1, ITPKB,
ITPR1, ITPR2, ITPRID2, ITPRIPL1, ITSN2, IVL, IVNS1ABP, IWS1, IZUMO1, IZUMO4, JADE1, JADE2, JAG1, JAGN1, JAK1, JAK2, JAK3, JAM2, JARID2, JCHAIN, JDP2, JKAMP, JMJD1C, JMJD4, JMJD6,
JMJD8, JMY, JOSD1, JOSD2, JPT1, JPT2, JPX, JRK, JSRP1, JTB, JUN, JUNB, JUND, KANSL1L, KANSL2, KANSL3, KARS1, KAT2B, KAT5, KAT6A, KAT6B, KAT7, KAT8, KATNA1, KATNAL1,
KATNBL1, KAZALD1, KAZN, KBTBD2, KBTBD3, KBTBD4, KBTBD6, KBTBD7, KBTBD8, KCMF1, KCNA2, KCND2, KCNE1, KCNG3, KCNH1, KCNH4, KCNK12, KCNMB2, KCNN4, KCNQ5, KCTD10, KCTD11, KCTD12, KCTD13, KCTD18,
KCTD2, KCTD20, KCTD21, KCTD3, KCTD5, KCTD6, KCTD8, KDELR1, KDELR2, KDM1A, KDM1B, KDM2A, KDM3A, KDM3B, KDM4A, KDM4B, KDM4C, KDM4D, KDM5A, KDM5B, KDM5C, KDM6A, KDM7A, KDM8, KDSR,
KEAP1, KGD4, KHDC1, KHDC4, KHDRBS1, KHK, KHNYN, KHSRP, KIAA0232, KIAA0319L, KIAA0586, KIAA0753, KIAA0825, KIAA1143, KIAA1191, KIAA1328, KIAA1586, KIAA1958, KICS2, KIDINS220, KIF11, KIF13A, KIF14, KIF15, KIF18A,
KIF18B, KIF1B, KIF20A, KIF20B, KIF21A, KIF22, KIF27, KIF2A, KIF2C, KIF3A, KIF3B, KIF4A, KIF5B, KIF9, KIFAP3, KIFBP, KIN, KL, KLC1, KLC2, KLF1, KLF10, KLF11, KLF12, KLF13,
KLF16, KLF2, KLF3, KLF6, KLF7, KLF9, KLHDC1, KLHDC10, KLHDC2, KLHDC3, KLHDC4, KLHDC9, KLHL11, KLHL12, KLHL15, KLHL17, KLHL18, KLHL20, KLHL21, KLHL22, KLHL24, KLHL27, KLHL28, KLHL42, KLHL5,
KLHL6, KLHL7, KLHL8, KLHL9, KLKP1, KLLN, KMO, KMT2A, KMT2C, KMT2D, KMT2E, KMT5B, KNL1, KNSTRN, KNTC1, KPNA1, KPNA2, KPNA4, KPNA5, KPNA6, KPNB1, KPTN, KRABD5, KRAS, KRCC1,
KRI1, KRIT1, KRR1, KRT10-AS1, KRTCAP2, KSR1, KTI12, KTN1, KTN1-AS1, KXD1, KYAT1, KYAT3, L1CAM, L2HGDH, L3HYPDH, L3MBTL2, LACC1, LACTB2, LAGE3, LAMC1, LAMP1, LAMP3, LAMTOR1, LAMTOR2, LAMTOR3,
LAMTOR5, LANCL2, LAP3, LAPTM4A, LAPTM5, LARGE1, LARP1B, LARP4, LARP7, LARS1, LARS2, LAS1L, LASP1, LAT2, LATS1, LATS2, LBH, LBR, LBX2, LCA5L, LCAT, LCK, LCLAT1, LCMT2, LCOR,
LCORL, LCP1, LCP2, LDAH, LDB1, LDHA, LDHB, LDLR, LEKR1, LEMD2, LEMD3, LENG8, LENG9, LEO1, LEPR, LEPROT, LETM1, LETM2, LETMD1, LGALS14, LGALS17A, LGALS2, LGALS3, LGALS8-AS1, LGALS9,
LGALSL, LGI4, LHB, LHFPL2, LHPP, LHX2, LIAS, LIG1, LIG3, LIG4, LILRB1, LILRB4, LIMA1, LIMD1, LIMD2, LIME1, LIMK2, LIMS1, LIN37, LIN54, LIN7B, LIN7C, LIN9, LINC00052, LINC00115,
LINC00235, LINC00240, LINC00265, LINC00273, LINC00309, LINC00324, LINC00336, LINC00339, LINC00426, LINC00467, LINC00471, LINC00475, LINC00494, LINC00515, LINC00526, LINC00574, LINC00652, LINC01465, LINC01547, LINC01816, LINC02389, LINC02875, LINC02897, LINC02909, LINC02913,
LINC03033, LINGO1, LINS1, LIPT1, LIPT2, LLGL1, LLPH, LMAN1, LMAN2, LMBR1, LMBR1L, LMBRD1, LMBRD2, LMF2, LMLN, LMNB1, LMNB2, LMO2, LNP1, LNPEP, LNPK, LOC100128164, LOC100128398, LOC100128573, LOC100128682,
LOC100129034, LOC100129046, LOC100129083, LOC100129361, LOC100129518, LOC100129917, LOC100130093, LOC100130451, LOC100130691, LOC100130950, LOC100130987, LOC100130992, LOC100131347, LOC100131564, LOC100131655, LOC100131691, LOC100132111, LOC100132352, LOC100132356, LOC100132891, LOC100133091, LOC100133286, LOC100133315, LOC100134368, LOC100268168,
LOC100270746, LOC100270804, LOC100272217, LOC100287015, LOC100287042, LOC100287944, LOC100288069, LOC100288181, LOC100288842, LOC100288846, LOC100289230, LOC100289361, LOC100289495, LOC100289511, LOC100289561, LOC100294362, LOC100379224, LOC100499194, LOC100499484, LOC100499489, LOC100505478, LOC100505549, LOC100505622, LOC100505658, LOC100505715,
LOC100506083, LOC100506207, LOC100506469, LOC100506548, LOC100506713, LOC100506746, LOC100506801, LOC100506804, LOC100506844, LOC100507053, LOC100507217, LOC100507250, LOC100507346, LOC100507373, LOC100507462, LOC100507501, LOC100507557, LOC100507564, LOC100507577, LOC100507600, LOC100507634, LOC100630918, LOC100630923, LOC113230, LOC143666,
LOC145783, LOC148413, LOC149950, LOC150776, LOC152225, LOC153684, LOC155060, LOC256880, LOC257396, LOC283710, LOC283731, LOC284023, LOC284632, LOC284648, LOC284837, LOC286059, LOC286190, LOC286367, LOC339807, LOC344967, LOC374443, LOC389247, LOC391322, LOC399815, LOC400927,
LOC400958, LOC439994, LOC440028, LOC440117, LOC440600, LOC440700, LOC63930, LOC642852, LOC643339, LOC643770, LOC644656, LOC644961, LOC645513, LOC646626, LOC646862, LOC647323, LOC648987, LOC652276, LOC653486, LOC727710, LOC728084, LOC728175, LOC728613, LOC728739, LOC728743,
LOC728752, LOC729609, LOC730101, LOC81691, LOC91450, LOC93622, LOH12CR2, LONP1, LONP2, LONRF1, LOXL3, LPAR2, LPAR5, LPCAT1, LPCAT3, LPCAT4, LPGAT1, LPIN3, LPXN, LRBA, LRCH1, LRCH3, LRCH4, LRFN4, LRIF1,
LRIG1, LRIG2, LRP10, LRP12, LRP6, LRPPRC, LRR1, LRRC10B, LRRC14, LRRC24, LRRC27, LRRC28, LRRC32, LRRC34, LRRC37A3, LRRC3C, LRRC40, LRRC41, LRRC42, LRRC43, LRRC46, LRRC47, LRRC49, LRRC56, LRRC57,
LRRC58, LRRC59, LRRC61, LRRC73, LRRC8A, LRRC8B, LRRC8C, LRRC8C-DT, LRRC8D, LRRCC1, LRRFIP2, LRRIQ3, LRRK1, LRRK2, LRRTM3, LRSAM1, LRTOMT, LRWD1, LSG1, LSM1, LSM10, LSM11, LSM12, LSM14A, LSM14B,
LSM3, LSM4, LSM5, LSM6, LSP1, LSR, LTA4H, LTAP1, LTB4R, LTB4R2, LTBP2, LTN1, LTO1, LTV1, LUC7L, LUC7L2, LUC7L3, LUZP1, LUZP6, LXN, LY6E, LY6E-DT, LY75, LY75-CD302, LY86,
LY9, LY96, LYL1, LYN, LYPLA1, LYPLA2, LYPLAL1, LYRM1, LYRM2, LYRM4, LYRM7, LYRM9, LYSET, LYSMD1, LYSMD3, LYST, LZIC, LZTFL1, LZTR1, LZTS2, M6PR, MACC1, MACIR, MACO1, MACROD1,
MACROH2A1, MAD1L1, MAD2L1, MAD2L1BP, MADD, MAEA, MAF1, MAFA, MAFG, MAFG-AS1, MAGEF1, MAGIX, MAGOH, MAGOHB, MAIP1, MAK, MAK16, MALAT1, MALSU1, MALT1, MAML1, MAML2, MAML3, MAMSTR, MAN1A1,
MAN1A2, MAN1B1, MAN2A2, MAN2B1, MAN2C1, MANBA, MANBAL, MANEA, MANF, MAP10, MAP1LC3B, MAP1LC3B2, MAP1S, MAP2K1, MAP2K2, MAP2K4, MAP2K5, MAP2K6, MAP3K1, MAP3K10, MAP3K11, MAP3K12, MAP3K14, MAP3K20, MAP3K4,
MAP3K5, MAP3K7, MAP3K8, MAP4, MAP4K1, MAP4K5, MAP7D1, MAP9, MAPDA, MAPK1, MAPK13, MAPK14, MAPK1IP1L, MAPK3, MAPK6, MAPK7, MAPK8IP3, MAPK9, MAPKAP1, MAPKAPK2, MAPKAPK5, MAPKAPK5-AS1, MAPKBP1, MAPRE1, MAPT,
MARCHF3, MARCHF5, MARCHF6, MARCHF7, MARCHF8, MARCKS, MARCKSL1, MARF1, MARK3, MARS1, MARS2, MARVELD1, MARVELD2, MAST3, MASTL, MAT2A, MAT2B, MATCAP2, MATR3, MAU2, MAVS, MAX, MAZ, MB21D2, MBD1,
MBD2, MBD3, MBD4, MBD5, MBD6, MBLAC1, MBLAC2, MBNL1, MBNL2, MBNL3, MBOAT7, MBP, MBTD1, MBTPS1, MBTPS2, MC1R, MCAT, MCCC1, MCCC2, MCCD1, MCEE, MCFD2, MCL1, MCM10, MCM2,
MCM3, MCM3AP, MCM4, MCM5, MCM7, MCM8, MCMBP, MCOLN1, MCOLN2, MCOLN3, MCPH1, MCRIP1, MCU, MCUB, MCUR1, MDC1, MDFIC, MDH1, MDH2, MDK, MDM2, MDM4, MDN1, MDP1, ME1,
ME2, MEA1, MEAF6, MEAK7, MED1, MED10, MED11, MED12L, MED13, MED14, MED15, MED16, MED17, MED18, MED20, MED21, MED22, MED23, MED25, MED26, MED27, MED28, MED29, MED30, MED4,
MED7, MED9, MEF2A, MEF2D, MEGF8, MEGF9, MEIG1, MEIS2, MELK, MELTF, MELTF-AS1, MEMO1, MEN1, MEPCE, MESD, MESP1, MET, METAP1, METAP1D, METAP2, METTL1, METTL13, METTL14, METTL15, METTL16,
METTL17, METTL18, METTL21A, METTL23, METTL25, METTL25B, METTL26, METTL2A, METTL2B, METTL3, METTL4, METTL5, METTL6, METTL8, METTL9, MEX3C, MFAP1, MFAP3, MFHAS1, MFN1, MFN2, MFNG, MFSD1, MFSD11, MFSD12,
MFSD6, MFSD8, MGA, MGAT1, MGAT2, MGAT4B, MGAT5, MGAT5B, MGC12916, MGC16275, MGC72080, MGLL, MGME1, MGMT, MGRN1, MGST3, MIA2, MIB1, MIB2, MICAL1, MICAL3, MICALL1, MICOS10, MICOS10-NBL1, MICOS13,
MICU1, MICU2, MIDEAS, MIDN, MIEF1, MIEF2, MIEN1, MIER1, MIER2, MIF, MIF4GD, MIGA1, MIMS1, MINDY1, MINDY2, MINDY3, MINPP1, MIOS, MIPEP, MIR106B, MIR10A, MIR1181, MIR1204, MIR1207, MIR1226,
MIR1229, MIR124-3, MIR1248, MIR1260B, MIR128-1, MIR1281, MIR1282, MIR1292, MIR1304, MIR130B, MIR138-2, MIR141, MIR142, MIR146A, MIR148A, MIR148B, MIR150, MIR153-1, MIR1538, MIR1539, MIR155, MIR155HG, MIR17, MIR17HG, MIR181A2HG,
MIR18A, MIR1908, MIR191, MIR1915, MIR1915HG, MIR196A1, MIR19A, MIR19B1, MIR200C, MIR20A, MIR21, MIR210, MIR210HG, MIR2277, MIR22HG, MIR23A, MIR23AHG, MIR24-2, MIR25, MIR27A, MIR2861, MIR301B, MIR3064, MIR30E, MIR3124,
MIR3131, MIR3142, MIR3143, MIR3150A, MIR3150B, MIR3153, MIR3155A, MIR3155B, MIR3158-1, MIR3158-2, MIR3175, MIR3178, MIR3184, MIR3187, MIR3188, MIR3189, MIR3190, MIR3191, MIR3193, MIR3199-1, MIR3199-2, MIR320A, MIR339, MIR33B, MIR3609,
MIR3613, MIR3615, MIR3648-1, MIR3649, MIR3651, MIR3652, MIR3655, MIR3656, MIR365A, MIR3660, MIR3661, MIR3662, MIR3665, MIR3678, MIR3679, MIR3680-1, MIR3684, MIR3687-1, MIR3912, MIR3913-1, MIR3913-2, MIR3917, MIR3918, MIR3925, MIR3928,
MIR3936HG, MIR3939, MIR3945, MIR3960, MIR3975, MIR423, MIR425, MIR4258, MIR4285, MIR4321, MIR4322, MIR4323, MIR4426, MIR4434, MIR4437, MIR4439, MIR4442, MIR4449, MIR4453, MIR4453HG, MIR4462, MIR4466, MIR4469, MIR4470, MIR4471,
MIR4479, MIR4482, MIR4488, MIR4491, MIR4493, MIR4505, MIR4513, MIR4515, MIR4519, MIR4520-1, MIR4520-2, MIR4521, MIR4522, MIR4523, MIR4526, MIR4530, MIR4638, MIR4645, MIR4647, MIR4651, MIR4658, MIR4659A, MIR4659B, MIR4674, MIR4678,
MIR4687, MIR4690, MIR4707, MIR4708, MIR4716, MIR4724, MIR4727, MIR4734, MIR4736, MIR4738, MIR4741, MIR4745, MIR4750, MIR4751, MIR4754, MIR4767, MIR4781, MIR4784, MIR4792, MIR484, MIR5047, MIR548C, MIR548Z, MIR564, MIR567,
MIR589, MIR611, MIR612, MIR623, MIR632, MIR636, MIR638, MIR639, MIR658, MIR659, MIR663A, MIR663B, MIR7-3, MIR7-3HG, MIR759, MIR760, MIR766, MIR9-1, MIR92A1, MIR92B, MIR93, MIR933, MIRLET7D, MIRLET7I, MIS12,
MIS18A, MIS18BP1, MISO1, MITD1, MITF, MIX23, MKKS, MKLN1, MKNK2, MKRN1, MKRN2, MKRN3, MKS1, MLEC, MLF2, MLH1, MLH3, MLKL, MLLT1, MLLT10, MLLT11, MLLT3, MLLT6, MLST8, MLX,
MLXIP, MMAA, MMAB, MMACHC, MMADHC, MMD, MMP23B, MMP9, MMS19, MMS22L, MMUT, MNAT1, MND1, MNDA, MNMIP1, MNS1, MNT, MNX1, MOAP1, MOB1A, MOB1B, MOB3A, MOB3B, MOB3C, MOB4,
MOCS2, MOGS, MON1A, MON1B, MON2, MORC2, MORC3, MORF4L1, MORF4L2, MORN1, MOSPD1, MOV10, MPC1, MPC2, MPDU1, MPEG1, MPG, MPHOSPH10, MPHOSPH6, MPHOSPH9, MPI, MPLKIP, MPND, MPPE1, MPV17
